Organism: Saccharomyces cerevisiae
Source: YeastEnrichr library PPI Hubs BioGRID 2018
Set type: interaction partners of the named gene

Genes (374):
YPR089W RPS8A MRPL7 SEC13 GAL1 MPT5 GAL7 CCT5 RPL22A RPS13 HEM1 RPL9B BRX1 RPS15 SPB1 ARO4 NOP13 DHH1 RPL31B RSA4 PRE1 CIC1 ILV5 RPC82 PET127
SNF6 POR1 DBP10 HTA1 CDC10 MRPL49 VAM6 RPC19 RRN5 RPS14B MIR1 UTP15 PWP2 MRPL4 RPL3 IPI1 RRP3 NOP1 KAP95 HTB1 ARC1 MRP7 RPC40 PRS3 ATP1
JIP5 TRP2 MRP20 SKA1 RPL8B MAK16 NDE1 MRPL40 RPL33B RPS7B RRS1 RPS26B MHR1 KAP123 MRPL13 HAS1 CMS1 MRPL22 YHR020W MRPL9 GDH1 FPR4 UTP22 GCD10 RRG8
RCM1 NSA1 MSS116 IDH1 RPN2 SPT16 LST8 NIP7 YRA1 IPI3 DBP2 DRS1 YHB1 NAN1 FCY21 ILV2 RPB8 RPS12 PTC3 SSB2 PBP4 LEU2 SBP1 ERB1 RPL11B
RPF1 SKI8 MCM4 CBP1 RPL16B MRPL15 RPL14A GCD6 CIA1 NOG2 MRPL27 SEH1 SRP14 MRM1 CCT8 NOP53 NAM7 CCT4 REX4 MRPL28 SMU2 PRE8 BMH2 MAK5 CGR1
YDJ1 POB3 RPB5 YPL150W NOG1 GPP1 TUB3 SRP68 IMG1 SEC21 SAC6 NOC4 TMA19 RET1 APA1 PPH21 GCD1 NSA2 NOP15 PUP2 RPS2 PGK1 RVB1 RPS3 TEF4
RPS18B NOP58 MRH4 TCP1 CBR1 RLP7 UTP23 RRG9 KRI1 RPP1B CBF5 ALB1 SRP54 RRP5 HHF2 ERG28 SMD1 PSE1 RIM1 RPL30 RPT4 URA7 PUF6 RPL4B APL4
PAA1 MRPL1 RPS23A RPS11B RNA1 PET309 HHO1 RPL7B YDR514C SEC23 RPS22A RPP1A RPP2B RPL12A UTP11 PRE4 SSZ1 HSP78 SSC1 RRP15 TUB1 MAK11 SYC1 RPL27A SRP21
MRPL16 RPL19B MRPL17 RPL7A RQC2 ECM32 CDC33 URA1 ILV1 MAK21 VMA5 FUN12 MRPL36 MRPL11 LSB3 PET54 RRG1 MRPL31 FBP26 HTZ1 GCD7 RPS24A RPS7A PET494 PPH22
MTG1 RPL6B CBT1 MRPL20 NOP4 GDS1 NOP6 RET2 ULP2 CNB1 MRPL35 RRP7 DTD1 NOP56 NOP2 DBP5 PUP3 SSF1 PWP1 RPP2A RPS9B NOP12 RPS1A RPL15A PRP43
RPL16A MRPL3 RPL1A KRE33 RPA190 NHP2 SRP1 MRPL23 IMG2 GFA1 RPL2A LYS12 EBP2 NAB2 RRP14 RPL20A NBP2 RPF2 KGD2 RPS25A ENP1 CCT2 MRPL24 MPM1 SMD2
MNN9 SCL1 GRX2 RRP17 MRT4 MRPL10 YAT2 ADH2 GCN3 MGM101 NUP85 RIX1 NUG1 NOP7 DBP8 RPS6B NSR1 MLC1 HHF1 PRO3 EXG1 GSP1 CLU1 AHA1 RPL25
CCR4 GAR1 RDN37-2 RPS30B SNL1 YBL028C SMB1 SEC26 HOM2 UFD4 VPS1 RFA3 RIX7 TIF2 SSF2 GPN3 ATP7 SRB7 ACS2 RPL18A SUV3 TRI1 RRN9 RPL13B RPL2B
BGL2 GAL10 RPS16B IDH2 RPL1B LOC1 KRR1 MNP1 NOC3 UTP8 RPL17B CBP2 RPL26A YTM1 CDC34 NUP120 PRE3 RPL4A PDI1 GCD14 TUB2 FMP40 RPS4B TIF6 FCF1
ARO1 RPS19A RPS17A NOP16 RPL10 RLP24 RPS9A RAD6 DSS1 RRP1 RDN37-1 CCT3 MMS22 RPL21B RPS4A ATP2 NOC2 ERJ5 RPS5 RPL5 PRB1 NIP1 MTR4 NAP1

Gene set: SPB4
